gingivitis
Homo sapiens, Rat Genome Database disease ontology annotations

Inflammation of gum tissue (GINGIVA) without loss of connective tissue.

Identifier: DOID:3087
Synonyms: acute gingivitis; chronic gingivitis; Gingivitides
Parent terms: is a gingival disease
Evidence codes: EXP inferred from experiment; IAGP association of genotype and phenotype; IEP expression pattern

Genes annotated directly (47):
- APC (APC regulator of Wnt signaling pathway): IAGP from ClinVar PMID:1316610
- ATM (ATM serine/threonine kinase): IAGP from ClinVar PMID:17344846
- BRCA2 (BRCA2 DNA repair associated): IAGP from ClinVar PMID:25741868
- CDH1 (cadherin 1): IAGP from ClinVar PMID:25741868
- CDKN2A (cyclin dependent kinase inhibitor 2A): IAGP from ClinVar PMID:10070944
- COASY (Coenzyme A synthase): IAGP from ClinVar PMID:25741868
- COL11A1 (collagen type XI alpha 1 chain): IAGP from ClinVar PMID:28492532
- COL1A1 (collagen type I alpha 1 chain): IAGP from ClinVar PMID:16786509
- COL2A1 (collagen type II alpha 1 chain): IAGP from ClinVar PMID:28492532
- COL5A1 (collagen type V alpha 1 chain): IAGP from ClinVar; IAGP from ClinVar PMID:25741868
- COL9A1 (collagen type IX alpha 1 chain): IAGP from ClinVar PMID:25741868
- COL9A3 (collagen type IX alpha 3 chain): IAGP from ClinVar PMID:25741868
- DMD (dystrophin): IAGP from ClinVar PMID:28492532
- EXT2 (exostosin glycosyltransferase 2): IAGP from ClinVar PMID:25741868
- FLNA (filamin A): IAGP from ClinVar PMID:25741868
- FMOD (fibromodulin): IEP PMID:15196146
- IL6 (interleukin 6): IEP PMID:19186972
- KDM5C (lysine demethylase 5C): IAGP from ClinVar PMID:28492532
- KMT2A (lysine methyltransferase 2A): IAGP from ClinVar PMID:25741868
- MAN1B1 (mannosidase alpha class 1B member 1): IAGP from ClinVar PMID:24566669
- MARS1 (methionyl-tRNA synthetase 1): IAGP from ClinVar PMID:25741868
- MC4R (melanocortin 4 receptor): IAGP from ClinVar PMID:10199800
- MED13 (mediator complex subunit 13): IAGP from ClinVar PMID:25741868
- MPV17 (mitochondrial inner membrane protein MPV17): IAGP from ClinVar PMID:23714749
- MRPL3 (mitochondrial ribosomal protein L3): IAGP from ClinVar PMID:28492532
- MT-TA (mitochondrially encoded tRNA alanine): IAGP from ClinVar PMID:16476954
- MT-TV (mitochondrially encoded tRNA valine): IAGP from ClinVar PMID:31965079
- MYH11 (myosin heavy chain 11): IAGP from ClinVar PMID:25741868
- MYLK (myosin light chain kinase): IAGP from ClinVar PMID:25741868
- NADK2 (NAD kinase 2, mitochondrial): IAGP from ClinVar PMID:28492532
- NF1 (neurofibromin 1): IAGP from ClinVar PMID:10678181
- PLOD3 (procollagen-lysine,2-oxoglutarate 5-dioxygenase 3): IAGP from ClinVar PMID:28492532
- PMS2 (PMS1 homolog 2, mismatch repair system component): IAGP from ClinVar PMID:17576681
- POLE (DNA polymerase epsilon, catalytic subunit): IAGP from ClinVar PMID:25741868
- RUNX1 (RUNX family transcription factor 1): IAGP from ClinVar PMID:23753029
- SCN11A (sodium voltage-gated channel alpha subunit 11): IAGP from ClinVar PMID:28492532
- SLC2A10 (solute carrier family 2 member 10): IAGP from ClinVar PMID:17935213
- SMAD3 (SMAD family member 3): IAGP from ClinVar PMID:25741868
- SYN1 (synapsin I): IAGP from ClinVar PMID:25741868
- TBK1 (TANK binding kinase 1): IAGP from ClinVar PMID:25700176
- TGFBR2 (transforming growth factor beta receptor 2): IAGP from ClinVar PMID:25741868
- TMEM126B (transmembrane protein 126B): IAGP from ClinVar PMID:25741868
- TNFRSF8 (TNF receptor superfamily member 8): EXP from CTD PMID:9379333
- VEGFA (vascular endothelial growth factor A): IEP PMID:18206400
- WAC (WW domain containing adaptor with coiled-coil): IAGP from ClinVar PMID:25741868
- ZAP70 (zeta chain of T cell receptor associated protein kinase 70): IAGP from ClinVar PMID:25741868
- ZNF469 (zinc finger protein 469): IAGP from ClinVar PMID:28492532

Genes annotated directly: IAGP from ClinVar (7):
- ASH1L (ASH1 like histone lysine methyltransferase)
- TCF4 (transcription factor 4)
- EEF2 (eukaryotic translation elongation factor 2)
- PRKG1 (protein kinase cGMP-dependent 1)
- CHMP2B (charged multivesicular body protein 2B)
- GFAP (glial fibrillary acidic protein)
- LTBP4 (latent transforming growth factor beta binding protein 4)
